Organism: Gallus gallus
Source: Gene Ontology annotations
Aspect: biological process
Evidence codes: IBA biological aspect of ancestor; IDA direct assay; IEA electronic annotation

Genes annotated directly (3):
- HPSE (heparanase): involved in, IDA PMID:12773484; IBA; IEA
- FGB (fibrinogen beta chain): involved in, IEA; IBA
- NID2 (nidogen 2): involved in, IEA; IBA

Genes annotated directly: involved in, IBA; IEA (14):
- FERMT2 (fermitin family member 2)
- FGG (fibrinogen gamma chain)
- ITGA1 (integrin subunit alpha 1)
- ITGA11 (integrin subunit alpha 11)
- ITGA2 (integrin subunit alpha 2)
- ITGA4 (integrin subunit alpha 4)
- ITGA6 (integrin subunit alpha 6)
- ITGA8 (integrin subunit alpha 8)
- ITGAV (integrin subunit alpha V)
- ITGB1 (integrin subunit beta 1)
- ITGB2 (integrin subunit beta 2)
- ITGB3 (integrin subunit beta 3)
- ITGB5 (integrin subunit beta 5)
- LOC107049666 (integrin beta-7-like)

Genes annotated directly: involved in, IEA (20):
A0A8V0X134 A0A8V0YK80 A0A8V1AFM6 ADAM9 ADAMTS12 ANGPTL3 CD63 EMP2 EPDR1 HOXD3 ITGB1BP1 LIMS1 MADCAM1 MKLN1 NID1 RAC1 RSU1 SNED1 SVEP1 TECTA

Genes annotated directly: involved in, IBA (21):
A0A8V0ZI40, CD34, CSPG4, FERMT1, FERMT3, FN1, FRAS1, FREM1, FREM2, ITGA2B, ITGA3, ITGA7, ITGA9, ITGAD, ITGB4, ITGB6, ITGBL1, MSLN, MSLNL, OTOA, TNN

Further genes annotated to more specific terms (14):
- ACTN2 (actinin alpha 2)
- BCR (BCR activator of RhoGEF and GTPase)
- CDH11 (cadherin 11)
- CORO2B (coronin 2B)
- CTTN (cortactin)
- PEAK1 (pseudopodium enriched atypical kinase 1)
- PIP5K1A (phosphatidylinositol-4-phosphate 5-kinase type 1 alpha)
- PTPRK (protein tyrosine phosphatase, receptor type K)
- RCC2 (regulator of chromosome condensation 2)
- SRC (SRC proto-oncogene, non-receptor tyrosine kinase)
- THSD1 (thrombospondin type 1 domain containing 1)
- THY1 (Thy-1 cell surface antigen)
- VWA2 (von Willebrand factor A domain containing 2)
- WHAMM (WAS protein homolog associated with actin, golgi membranes and microtubules)

GO term: cell-matrix adhesion
The binding of a cell to the extracellular matrix via adhesion molecules.
Identifier: GO:0007160
Parent terms: is a cell-substrate adhesion
Child terms with annotated genes: cell-matrix adhesion involved in ameboidal cell migration (2); calcium-independent cell-matrix adhesion (1); focal adhesion assembly (15)
